Organism: Homo sapiens
Source: Harmonizome dataset HMDB Metabolites of Enzymes
Set type: metabolite
Association: protein-metabolite associations by manual literature curation
Measurement: association by literature curation

Genes (34):
APOA4, APOB, CD36, MOGAT2, MOGAT1, APOE, CPT2, PNLIP, MOGAT3, LIPF, PNPLA4, LPL, CPT1A, LIPG, APOA5, PNPLA3, DGAT1, APOA1, APOC3, CETP, CES1, LIPE, P4HB, LIPA, PNLIPRP2,
PNLIPRP1, CEL, DGAT2, CPT1B, MGLL, MTTP, LIPC, SLC27A1, PLB1

Gene list: TG(20:3n6/o-18:0/22:6(4Z,7Z,10Z,13Z,16Z,19Z))
Link: http://www.hmdb.ca/metabolites/HMDB54011
